Organism: Homo sapiens
Source: GTRD 20.06 (part 3 of 7)
Method: at least one ChIP-seq meta-cluster of the factor in the promoter, -1000 to +100 bp from the transcription start site

Bound genes, continued:
AL355482.2, IL5, PRPF8, AC111170.2, PCAT19, LDLRAD4, ENSG00000240695, RAB3C, AC104117.3, AC040904.1, HHIPL2, ENSG00000259687, CUL1, ENPP7P9, FBXO9, MAPRE2, ENSG00000226072, FBP1, GYG1, GABARAPL3, MRPL36, LOC100287539, CHAMP1, FXR2, CA13,
GABRE, EFCAB10-AS1, TRBV20OR9-2, DYNC2I1, ENSG00000251187, OXA1L, H4C1, ENPP5, ENSG00000266149, IGHG1, AC116025.2, ENSG00000259354, CLEC17A, COMMD6, H2BC11, THUMPD1, RPL7P17, AC009276.1, AP000282.1, IGFL2, ENSG00000251106, AL365436.2, GNA15, ZMAT3, CLEC4E,
WFDC3, IER3, TIGD7, AC000068.2, MRPL41, ETNK1-DT, SNX14, ENSG00000230641, AL160004.1, IGKV3-20, CRYZL2P, RPS26P9, RPS12, CR392039.4, CCNYL1, ZDHHC24, TYW1, AC022201.2, ENSG00000229961, SLC30A7, ESAM, LINC00486, CASP9, DRC8, ENSG00000240122,
AC020656.2, BATF2, ENSG00000228711, RNA5SP278, LOC105370024, LINC01671, SLC25A6P3, ENSG00000232794, NFE2L2, DAP-DT, TRPC3, SPG21, TEAD3, ZFYVE26, PLSCR2, SLC12A8, AC009654.1, LAMB1, MDM2, GALNT11, LRRC40, OSGEPL1-AS1, SIRT4, RNU6-593P, PSD4,
PTGDR2, ENSG00000255522, FARP2, LINC01901, TBC1D3P6, PPP2R5C, LINC02022, SERPINC1, YPEL2, RPS21P1, EBAG9, TOX2, TMEM117, CDKL1, SAP30, PGK1P2, ENSG00000274775, ENSG00000232389, R3HDM2, HNRNPMP1, PPFIA2, VCAN, RNF5, PSAP, ARHGAP32,
WAC, KANK3, B3GALT1-AS1, BRD10, HSD17B4, HPS1, ENSG00000227842, ENSG00000283299, ZNF20, ANP32BP1, AC008870.3, GCK, RNF157-AS1, BEX5, MEGF10, MKI67, SELENOF, KMT2D, LINC01093, NCK1, INSR, ARRDC3, PDHA1, C6orf58, DPPA4,
ENSG00000236349, RPUSD4, MRPL34, AP003392.4, ENSG00000229498, ENSG00000230098, DNAJC16, HAUS5-DT, MBP, ENSG00000230204, ENSG00000253959, ZNF592, MATCAP1, MED24, RIMBP2, PRDM16, ENSG00000236646, OR5A1, ATRX, ENSG00000270982, H2AC13, ENSG00000217805, LOC101929488, GCDH, ARF4,
KRT8P46, ENSG00000235363, SCHIP1, UBE2J1, CHRNA2, LINC02069, TMEM263-DT, RPS13P3, CEMIP, INO80D, USP35, MIR3181, ANKRD34C-AS1, DGUOK, PPP2R5A, TRAJ24, NIF3L1, DZIP1, PFKFB2, AC010333.1, RNF138, YARS2, SALL2, RCC1L, PRRT2,
ST13P19, MID1, CMPK1, ENSG00000225531, CEP41, METTL15, ENSG00000267532, PSMD2, FANCA, RNF212B, ENSG00000233613, ENSG00000277324, ENSG00000226608, RN7SKP92, MAP3K13, DENND5B, AP000915.2, ITGA2, SNHG20, SUPT16H, LINC01990, BEND3P2, DORIP1, S100A5, AC090970.2,
LRCH1, PNLIPRP1, C8orf34-AS1, GATC, ENSG00000232896, WDR55, IQCC, SLC15A4, DDERMMAL, SRRM5, PIP4K2C, PPM1K, MIR4671, KHDRBS2, ENSG00000259370, LEMD3, ENSG00000271949, ANKRD13C, CTAGE13P, RNU6-673P, MAP3K2, ZFR, RPS20P17, SUCO, ENSG00000253257,
MIR6070, RNU1-23P, ARMCX6, ZWILCH, ENSG00000260519, TANK, ST13P9, RASGEF1C, DNAJC7, ACTL7B, LINC01635, RPLP2, FOXJ2, TMEM179B, TMEM235, RPS3, LPCAT3, ENSG00000264630, LOC105374768, FAM13C, ENSG00000267278, FAM133FP, ENSG00000237415, FBXO6, FUNDC2,
LINC01095, PSMC3, RPS2P30, TLDC2, IMPDH2, ALDOC, TRGV3, WDR25, ZNF514, SPRED1, ENSG00000230067, HK1, PGAP3, ENSG00000249112, ENSG00000251203, SH3RF1, MORC3, BX640514.1, SPATA6L, ENSG00000224656, PSKH2, SSR4P1, IMPA2, GREM2, INSM1,
ZNF721, MPV17, SCGB2B2, ETV5, KRT8P11, NDUFAF4, ENSG00000205360, ANO1, AC025271.4, AMH, ENSG00000261832, CFAP418, HNRNPR, AC245519.1, ENSG00000259505, ABCC5-AS1, GSG1L, FUT4, CORIN, MIR4457, RAB6D, IHH, AC022188.1, ENSG00000258474, UBAP1,
AL356019.1, ABHD16A, LINC02583, SLC2A1, SULT4A1, RNU6-471P, ENSG00000275675, AC093278.2, ENSG00000249738, SH3KBP1, AC242988.1, EIF2B5, LIPG, ACTR3-AS1, OR2I1, MTO1, DUSP14, AC130324.1, ENSG00000235957, MYO1C, TRBV7-1, ENSG00000231715, MPPE1, SCN9A, ZNF350,
RFKP3, CISD1, ENSG00000231668, ENSG00000240375, ENSG00000282993, ENSG00000272827, UQCRB, KIF13A, CCDC93, CELA3B, LOC105369167, RN7SL63P, AC093871.1, ST3GAL2, ENSG00000278773, ATM, ENSG00000257657, DCUN1D5, TERF1, ALDH1A1, C2CD2, SNORA22C, ENSG00000270897, ENSG00000251026, ENSG00000214904,
WNT11, ENSG00000272135, REST, MIR3918, ESR1, ENSG00000250705, PRDM2, KIF2C, RAB40C, LOC100419293, CNTD1, SLC38A8, LOC124903574, ENSG00000223986, RN7SL322P, TENT5D, ISCA2, VPS13B-DT, EXOC5P1, LOC647132, TECR, GOLGA4-AS1, LOC105369728, TMEM44, PIWIL4,
ENSG00000213711, DSCR9, SRA1, ENSG00000237451, ENSG00000260308, RNU6-172P, NEIL1, PDPR, TUBA1C, TNP1, ENSG00000273612, TMC8, THAP12, TAF6, ENSG00000253897, ZNF71, BSN-DT, ENSG00000228506, ENSG00000260762, ENSG00000169662, SCUBE2, KRT8P31, MYO15A, DAW1, S100A7P1,
FRRS1L, PITPNB, ENSG00000235733, ENSG00000254273, EIF2D, UHRF1, SIRPA, ADGRA2, LRRC37A5P, MRPS27, COL13A1, ENSG00000224334, MIR30C1, GABRB2, RAD51AP1, ENSG00000236876, IL18R1, ENSG00000279964, ENSG00000254702, RNA5SP298, RPL6P21, AC009271.1, ENSG00000224786, TARS2, KRT86,
AC087897.2, LOC107984643, MPG, VPS13B, ENSG00000277013, MT1A, SIAH1, IL11RA, FRMD7, RN7SL837P, ENSG00000235090, RETREG2, RPL26L1-AS1, STX18-AS1, ENSG00000203435, AC013403.2, FKBP7, FIZ1, ENSG00000273537, AC021491.1, SUMO4, BBX, CALM1, HEY2, NT5C3A,
CDK13, SMIM10L1, IFTAP, MVK, AC111182.1, ENSG00000224944, CEP76, ENSG00000262959, LOC124904795, DENND2C, DCLRE1C, ENSG00000259522, ULBP1, COX7A2, SLC25A19, TLCD5, MTMR14, CNTRL, LOC124900380, CLUHP3, RNU6-322P, DCTN3, KIF2A, ENSG00000250938, COL18A1-AS2,
NDC1, RNU1-1, ENSG00000274396, ENSG00000260338, MIR744, EZR, ESRRA, POU2AF1, ENSG00000231840, FUOM, QTMAN, ENSG00000213205, SEC22C, CHTOP, JAG2, RAB27B, SORT1, AC092535.4, CPEB1, RHOU, RAD23BP1, LNCATV, GIN1, AL137802.2, ZNRF3,
PRSS8, ENSG00000276945, ENSG00000228963, TRIM26BP, DHFR, UBTD1, PALLD, TMEM183BP, AL118522.1, LINC00301, TTC1, BNIPL, RPS2P13, VTRNA1-3, MTCO2P19, AL354811.1, ENSG00000278977, BCL2L1-AS1, CARS1, ENSG00000255933, DNAJC6, ENSG00000283023, BMP4, ENSG00000237212, MRPS31,
ENSG00000276975, EPHA5, ARCN1, ENSG00000255539, NQO2, ENSG00000244717, ENSG00000233073, TBX21, RNU6-1039P, CCN2, MUC12-AS1, CCNL1, DNAJC24, MIR8077, AK2, ACIN1, AC134978.1, ENSG00000271938, SAMD8, CT66, CBLC, ENSG00000270512, SOX9-AS1, TBC1D15, MIR3199-2,
THAP8, ARID5A, MIR7150, DHX32, SAYSD1, ENSG00000231398, GTF2E1, TNFAIP8, SAP18P3, HUS1, RNU5E-9P, GJA1, TMEM265, ENSG00000253817, TMEM59L, RPS23P9, ZDHHC23, PARD3B, AC092138.2, ENSG00000233200, ENSG00000259489, URGCP-MRPS24, ENSG00000218749, MCHR2-AS1, ENSG00000258739,
ENSG00000257985, BCL2L14, IGLV1-44, CCDC134, DEUP1, ENSG00000249286, NSUN3, COL20A1, ENSG00000266913, ENAH, MEA1, BRPF3, ZNF224, TSPAN2, NEK8, ENSG00000269303, APLP1, AC073487.1, ELF1, TOR1A, BDP1, CACNB3, ARID2, KBTBD12, ENSG00000198738,
ENSG00000265453, PXDN, TRPV5, USP45, FANCI, NANS, BIRC7, AC009133.4, PTHLH, CLEC4F, KCNJ5, TUBA8, TERC, ZNF415, ENSG00000256171, ENSG00000283312, GSTM2, TFIP11, SLC8B1, RPL37P25, SERPINE3, AL033528.2, ARMC10, ENSG00000251463, HNRNPA3P16,
EXOC1, MRS2, LASP1, KRT223P, SDE2, ENSG00000274317, RN7SKP130, PI4KAP2, ENSG00000249786, PRSS48, FAM133A, RAPGEF1, ZAR1L, SYNC, OXR1, ZNF605, ENSG00000266969, ENSG00000242759, MIR4739, AC004943.1, ENSG00000225670, EFEMP2, ENSG00000236115, IL9, MPZ,
LY6K, MIR3125, NOD2, BRAP, ASPHD1, ENSG00000276375, FERRY3, EIF2AK1, SNX22, AC007731.3, ENSG00000276991, SPPL3, MPHOSPH6, MIR665, ATP6V1B1, PRRC2B, RUVBL2, FABP3, MIR1913, ENSG00000226801, CHRM3, AC024619.2, NYNRIN, BLMH, DCAF8,
LOC100887072, TPSAB1, ENSG00000187653, EMX1, DEPDC1-AS1, SEPTIN5, ENSG00000246889, SMYD4, ENSG00000186184, IRF2BPL, PRAM1, PTBP3, ENSG00000258981, LOC124904441, SHROOM2, AC073133.2, ENSG00000243440, PIK3CD, ENSG00000270136, ENSG00000258679, SOAT1, DYRK2, VPS45, FIS1, UGDH,
MTRF1LP1, DYNC2LI1, ENSG00000254496, ENSG00000260812, MIB1, SIGLEC12, INTS4, NOTCH2, DUX4L18, CXXC1, LINC02102, ANO3, CFLAR, ENSG00000269590, SFI1, SYCP2L, TRPM1, RNU6-1069P, PPM1B, LINC01550, AL135902.2, ENSG00000256661, MIR874, GPRIN3, GPR146,
ENSG00000213530, ZNF195, FAM120AOS, MLX, FZD1, LDLRAD4-AS1, EBPL, EGFR, ZNF235, PTPRF, EIF4G1, LINC02756, STING1, ENSG00000182814, ENSG00000270252, PLK4, ABCC8, ENSG00000267952, ARHGAP45, GGCT, ENSG00000213209, RPL10A, CENPW, ENSG00000259050, WNT8B,
VHL, SLC9D1, ZNF562, RPL37A, GAPVD1, XPNPEP1, GALNT1, DCDC1, APP, HSD17B6, CEACAM16, AP001972.1, ENSG00000258691, NOL11, OTUD5, PRMT6, LOC100287243, KANK2, TNFAIP1, NEO1, LOC124900183, RAPGEF6, TUBA3GP, KDM4A, ABCF1,
LRRC37A16P, GAS8-AS1, TLE3, DNASE1L1, PTPRZ1, RPL10P13, DNPEP-AS1, DPP6, ENSG00000231304, LOC124902727, ENSG00000237025, AGPAT5, DYSF, AOX1, PASK, MIR5702, ENSG00000218459, ENSG00000250914, ACOX2, ENSG00000265402, AC134775.1, CNEP1R1, NAP1L1, ACSL6, ENSG00000241547,
SPRR2C, CIMAP1D, CPLX2, ENSG00000177447, ENSG00000247699, KLHL11, KIAA0513, SVOPL, TMEM14B-DT, YWHAQ, IL17D, CHPF2, LOC124901197, MPHOSPH10, ENSG00000271482, PRKAG2, NTRK3-AS1, SETD2, AC112512.1, JMJD1C, ERN1, MPRIP, ENSG00000234159, MUC12, AKAIN1,
PAK1, LOC124904880, LTBP4, CEACAM16-AS1, RBIS, ENSG00000279979, ENSG00000218976, TRA2B, AC022613.3, ENSG00000278572, ENSG00000214145, UBAP1L, APOH, CHORDC1, PLEKHH1, ENSG00000265233, EIF2AK1P1, RN7SKP299, ENSG00000166984, AL359182.1, PLA2G12A, TBX1, SNORD43, RUNX1T1, ENSG00000283369,
TUBGCP4, IGLVV-58, RNF183, LHFPL4, INO80C, DHRS12, LINC00837, PITX3, SEMA4B, ENSG00000186047, AC015795.1, AL358472.3, LOC107986453, ZNF585A, NT5DC1P2, ZBBX, SH3PXD2A-AS1, AC103739.1, PLAAT5, KRTAP19-3, WDCP, NDUFS6, KCNN1, ENSG00000226886, ENSG00000226133,
ZBTB41, MIR3185, ENSG00000234026, RPL23AP92, CPSF1P1, SSTR2, FOS, PABIR2, FMN1, AL645939.4, MAP3K3, TM2D3, PACSIN1, IMMT, MEIKIN, NME8, PTGR1, ALDH3A2, ENSG00000278421, SPEG, AP1S2, ENSG00000227742, NOP56, IGHV1OR21-1, LINC02824,
PUS10, RORC, CRYAB, AL365181.4, SEC24C, ENSG00000277349, P3H1, ENSG00000280099, TRPS1, ATF1, LOC100288233, HMG20B, RPL23AP8, CHCHD2P5, ENSG00000267765, AC124944.1, RNU6-938P, ERI1, RPL34P29, C1orf54, RPL9P3, MLN, PHOX2A, RN7SL832P, ENSG00000270607,
ENSG00000254427, RNF170, FYN, ZNF211, RNU6-979P, SYT9-AS1, SIAH2, SLC13A5, TRIM29, OSBPL10-AS1, ENSG00000261395, ACE, MYO1D, STAU2-AS1, RNU6-841P, EXOSC8P1, NTRK3, NAPA, OSCP1, LOC124900224, LOC101927825, ENSG00000272250, RN7SL174P, CRACR2A, MNDA,
SRP72, ENSG00000200057, ENSG00000280380, ATP8B2, SUMO2P12, NDUFB2P1, FBXO17, MTCO1P25, ENSG00000244573, TSPAN10, SNORC, EHHADH, TIE1, TRPV2, SNORD13P3, AL357127.1, TMEM50A, GRIPAP1, ENSG00000229567, SCN1B, CTBP2, PRIM2, GLT1D1, ENSG00000277967, PRRC2C,
C10orf90, AC114760.2, GPR176, ENSG00000249973, SNCG, DIRAS3, PLEC, LINC01399, ZNF688, ENSG00000224689, GLULP4, ENSG00000217643, MED27, ENSG00000267642, RNA5SP334, MIR518E, ENSG00000244245, TRIM62, ENSG00000228275, TMEM158, SLC45A3, LOC100507384, AC131159.1, AATBC, RNY4P30,
ADRB1, NEUROG3, AC010196.1, ENSG00000228510, PBX2, ENSG00000232022, DTX1, LOC646012, ENSG00000226790, ELOBP4, YRDCP1, ENSG00000234091, NOM1, FXYD5, KLHL22, CACNB4, SNHG11, CRTC2, CCDC74A, ENSG00000242960, CNN3, ANK2, ENSG00000230562, FOSL2, NOL4L,
ENSG00000260668, KCNK5, USP30, AC005480.1, USP28, SPINK4, ACOT8, MIR3196, ENSG00000283010, AC051619.8, HLA-DMA, MIR211, RPSAP34, AP003027.1, ENSG00000264186, ATG3, ANKRD6, GLIPR1L2, ENSG00000235489, PTPRA, ENSG00000275294, ZNF681, RNA5SP244, AC133919.2, RPS6KB2,
MIR320B1, UBC, KRT18, PRDM6, FAH, MIR135B, PDCD7, RPL5P20, USP54, ATP6V1F, PPP3CC, AL449266.1, LOC124903770, PRKAR1A, ENSG00000237749, LOC124900383, CTR9, AC090772.2, TEX13B, DIPK2B, CYP2U1, ENSG00000224579, TCERG1P2, KRT8P32, CTTN,
PRKACB, MIR4681, KIFC3, POT1, AL008721.2, ATP5F1C, AC010205.1, TMC5, SURF1, HSPB2, TSPAN13, TRAPPC4, AC073957.1, DAB2IP, NDUFB4P6, ARMC12, RPL34P35, CYB5R5, OR5BT1P, AC016257.1, HDGF, LOC124900217, BBS10, ANP32E, ENSG00000197376,
HSD17B2, RNU6-7, FAM177B, ENSG00000257773, EPHA7, PSORS1C1, ENSG00000270149, DROSHA, RPL31P35, ZNF516-AS1, AL392172.1, OR2AT1P, AL137026.1, DZIP1L, SUZ12, ENSG00000259433, INHBE, ENSG00000228943, ENSG00000257119, MIR646, ENSG00000213328, CDCP1, RIMS3, ENSG00000245662, TIPE3,
RGL1, RNF130, RPS2, AC009061.1, JTB-DT, AP3B1, Metazoa_SRP, DGCR11, OR7E59P, FGFR3P4, AC124067.2, CCL16, MIR146B, APEX1, CYB5D2, POLA1, TLE1-DT, Z99943.1, KRT18P3, KCNE5, ENSG00000254979, GDAP1, FRMPD2, SETD5, TMTC1,
BHMT2, MFSD6, ARPIN, ILF3-DT, KRABD4, CD1E, SNORA71E, RN7SL214P, RPS12P12, COL4A2-AS1, ZNF316, RGS10, DSG2-AS1, UBE2Q1, AC027097.2, LOC100422528, MGAM2, MIR3147HG, ZNF475, AC025031.3, AC117383.1, UNC79, RNF216P1, RAB26, H3C4,
CMTR1, ENSG00000280367, RNU7-195P, GRIN2B, TMEM222, LONRF3, TTC39A-AS1, WASL-DT, CDH13, NSG2, OR7E159P, CCNL2, ENSG00000266865, HOXC9, AL359711.2, PANK2, TRMT10B, ENSG00000223714, ENSG00000266786, VTRNA2-1, RPP30, PDE2A, KIF1B, AC003982.1, AL138760.1,
RAET1G, RAB17, ENSG00000256356, RN7SL635P, SLC38A10, SNORA73, BRD2, EEF1A1, ENSG00000249013, ZEB1, RNF14P2, MIR5582, ENSG00000228288, AC090398.1, PARP10, CFAP70, ENSG00000233820, MRTFB, ENSG00000216781, ENSG00000258017, LRRC63, ZNF280A, BRD8, ENSG00000158169, AC008667.3,
STMN1, ARHGEF38, AL136982.2, ENSG00000223478, BLZF1, ENSG00000220515, ENSG00000234647, PHF21A, DDX56, RELN, WNT4, KARS1P2, FASTKD4, ERC1, ENSG00000277426, LINC01209, ENSG00000234967, OR3B1P, NASP, LOC124902453, NKAIN1, TM2D1, ENSG00000257179, ZBTB17, SPATA22,
TMEM213, FUT5, SSX2IP, ENSG00000236141, EGR2, KRTAP12-4, AL392046.1, ABLIM1, VPS13D, ABCC5, PAX2, PSD3, ENSG00000226564, TAL2, EFL1, ENSG00000257674, DUS4L, ENSG00000278897, GGT7, ENSG00000234354, INO80B, MAJIN, TMEM39A, UCK2, PEA15,
NOX4, AMPD2, HOXC5, HBP1, LSG1, LOC391741, PALMD, RPS19P2, ETAA1, AC073641.1, NDUFV1, BLVRA, RNU2-63P, FGD4, PPP1R1A, HDAC9, ENSG00000272057, USP4, ENSG00000226592, RNY1, TSHZ1, HIVEP3, SAMTOR, RTBDN, ARHGAP42P3,
ENSG00000264943, NR4A2, LINC02347, GTF3C1, AC010745.4, PLEKHA7, PNPO, CZIB-DT, AP003086.1, PRKCZ, CCDC8, AC012368.1, RN7SL633P, SIGLEC16, ENSG00000213904, LOC100420386, AIMP1, NTF3, TCF3, MADD, RNU6-969P, MAP3K5, HSPA12A, GPLD1, FOXO3,
LACTB2, ADCYAP1, CRYZL2P-SEC16B, ENSG00000239500, ENSG00000248884, PPP1CC, CYP3A7, RN7SL784P, ATP5MFP7, TMX2-CTNND1, ENSG00000231799, LCP1, TRAF3IP2-AS1, ENSG00000203804, AL121985.1, KIFAP3, ENSG00000224916, RABGAP1L-DT, NPSR1-AS1, ENSG00000214322, KMT2B, SLC7A9, LOC124905951, SCIN, EMX2,
RPRD2, LINC01844, HIPK1-AS1, ENSG00000279133, LOC730098, NRG1-IT1, SLC25A28, EEF1B2, AC004869.2, AZIN2, CEP72, PTGIR, AURKA, ENSG00000258036, SEMA4F, UIMC1, ENSG00000205361, GLB1L2, ENSG00000253980, LINC02982, LOC100421116, AC106799.1, CRHR1, DCAF8-DT, LOC100533643,
RN7SL181P, MARCHF10, FAM161A, KDM6A, KRTAP19-1, RNMT, MATCAP2, ENSG00000235967, MTCO2P32, ENSG00000229970, ENSG00000258384, LOC101928107, DRG2, KRT39, ITIH1, TRIM60, ENSG00000270711, ENSG00000233723, TMEM263, PSTK, NUP88, LOC100131041, CEP85, ATF6-DT, ZZZ3,
RASGRP4, RPL7AP12, AL713965.1, PAK4, OLAH, UMODL1, SNORA16B, XPNPEP2, ECT2, ENSG00000259003, RNU6-678P, IL12RB2, NOD1, EIF4A2, ENTPD6, AUH, MYO1E, ENSG00000234518, KIF18A, HNRNPA1, CYFIP1, KAT2A, TFAM, ENSG00000249068, RN7SL736P,
ZNF578, SSR3, ENSG00000224669, ENSG00000223897, SYNJ2, ENSG00000234402, ENSG00000283396, ENSG00000250900, GJA5, ENSG00000197099, RNU6-163P, MGAT4EP, SLC50A1, AC022034.4, AC016747.3, ENSG00000235968, MFF-DT, ENSG00000256209, AC113391.2, HMGN1P17, ENSG00000279458, MON1B, KRT18P20, BABAM2, PKD1,
AF186192.3, KRT18P35, ENSG00000232144, MIR3177, MAST4, YARS1, RNU6-1332P, DBX2, RPL37P9, AKNAD1, MAPK10, DYNC1LI2, AL355102.5, ZNF804B, EIF2AK4, ENSG00000253348, ARSI, GSTO3P, NLRC5, FBXO25, ADD1, KLK7, IPO5, PSMF1, OPA3,
ZNF443, FXYD1, SPATA21, AC023825.2, AC013565.3, UTP6, ACER3, MIR3529, ANKRD2, CIZ1, MYO1H, ENSG00000259678, OVOS2P, MTHFD2P7, RNU6-893P, ENSG00000271105, GNG2, KCNC4, LINC01140, AC009248.2, RAB39B, CFAP99, EBNA1BP2, TMBIM6, MUC6,
RN7SL630P, TIMM50, ENSG00000249494, MIR4795, GPR150, PKNOX2, MARVELD1, ENSG00000280239, MRPL55, HNRNPKP3, ADCY1, PCSK4, RNF217, AQP8, CCNB3, MOV10L1, ACCS, AC112721.2, RPS2P31, LAMA4, AKR1D1, ERICH2, CA14, EFNA5, HSPD1P10,
FGL2, RPS8P7, ENSG00000261804, TK2, MTARC1, PHYKPL, NR3C1, TFAP2B, AC233309.1, ID2-AS1, LOC100421751, HLA-DPB1, UBE2E3, MYO9A, ENSG00000267773, AC012368.2, AL161668.1, WWC1, ENSG00000270248, RNU2-32P, RNU6-41P, SMAD7, CBARP, LINC00856, AL360182.2,
RPL4, GJB4, EXO5, ENSG00000238279, ENSG00000259317, PTTG1IP2, BCAS4, AC010809.2, CBR3-AS1, STIM1-AS1, TEC, PPP4R4, CCDC92, PER2, SERGEF, NOS1AP, DSTYK, TPST2, ATP2B1, CSTF1, AC000068.3, EML2, BID, FDXR, ST6GAL1,
GLS, DNPEP, ANKRD13A, COQ7-DT, RN7SL456P, TPRKBP2, CORO7, SRP14-DT, GORAB, PHB1, GLOD5, LINC01278, MIR130A, ENSG00000280893, IL12B, AC079352.1, CSF1, CCND1, DMAC2, ENSG00000245904, ENSG00000280991, TULP2, HINFP, ENSG00000250574, BHLHE40-AS1,
FOXP4, RNU6-481P, PES1P1, TLE2, ASL, ENSG00000248569, ELMO2, HIRA, LL0XNC01-250H12.3, MFAP1, CD59, LINC00929, RNU6-342P, ENSG00000283659, CYP2E1, LINC01192, ENSG00000270739, COP1, ENSG00000249669, SEC31A, AC005779.2, LOC124905172, MIR7153, ENSG00000224447, WSB2,
LINC01090, ENSG00000203706, RNU6-529P, DNAI3, ZBED3-AS1, ENSG00000214657, AC068790.4, ENSG00000231643, HMGN1P5, LRCOL1, ITPRID2, MYOZ3, TAF5L, TRAJ42, LOC105376034, FCHSD2, ENSG00000181227, PTGS1, C1GALT1P3, AC067852.3, LINC02685, FUT3, RNU6-573P, RNA5SP202, ENSG00000265934,
ENSG00000277041, ENSG00000259275, ENSG00000241695, ELL2, ENSG00000270980, FAM187B, STAG3, RPS8P4, IGSF21, KIRREL3, TOMM5, AL157392.3, TIMM13, CATSPERG, HMBS, XKR6, RCAN3, HLTF, GLYR1P1, COQ10B, APBB1, CBX1, MED29, PLVAP, ENSG00000266575,
AC104623.1, CHD7, SPTY2D1, HMGB3P28, NFE2, CACNA1A, PTPRE, PLBD1, PSMC2, PLIN5, LOC124900476, ENTPD3-AS1, LRRK1, LINC00851, USP53, KIAA1755, MAML1, AC113608.2, ENSG00000275948, EFCAB10, ENSG00000267681, MIR2392, AL512303.1, NAGPA-AS1, ENSG00000279806,
AL662797.1, MAP3K4-AS1, MIR4462, HIBADH, AC092811.1, AL109811.4, POTEH, ITGB2-AS1, TUB, TAS2R41, ENSG00000279813, AC078795.2, PAFAH1B3, AC074011.1, NENFP1, SDR39U1, ENSG00000223896, LOC105371401, RNU6-750P, ENSG00000230481, ALDH9A1, ENSG00000240416, PACRGL, PLA2G4F, ENSG00000276067,
AL139142.1, DMBT1L1, ENSG00000232044, LRP1B, SERPING1, ANKRD55, ZNF45, C9orf78, TKT, ENSG00000247735, DHX15, RNA5SP88, EGFL7, EXOC2, POPDC1, RNF167, MSL3P1, ENSG00000258485, UBE2V1, FAM194C, ME3, RNU6-780P, SLC25A5P5, UST, ATAT1,
RNU6-1134P, SLC22A5, FIBIN, EP400, PPAN-P2RY11, C5orf63, ENSG00000232515, SIRAL2, ARHGEF2, GSTCD, RCOR3, CWC25, CA5B, TBC1D19, ZNF99, AL121759.2, PPP1R12A, ME1, ENSG00000279086, MIR4283-2, LOC100420466, KRT18P27, ENSG00000250031, B9D1, UBE2J2,
ENSG00000253126, ENSG00000268870, ENSG00000267583, ENSG00000279986, ENSG00000242073, ENSG00000250016, LEPROT, GACAT2, MBIP, BRIX1, WASL, FUS, RNASEH1P1, LINC00477, ENSG00000268595, MFNG, STARD5, ENSG00000258290, AC092376.1, AL354919.2, SLC1A2-AS1, ECHDC1, PAQR4, BIN2, SMURF1,
ENSG00000270024, ENSG00000238018, NRG1, ENSG00000232354, AC025437.5, TBC1D32, CCT6P1, TRIM5, RNF144B, ENSG00000254680, DIAPH1-AS1, AC006450.2, TSC22D3, CCNJL, ENSG00000262470, IFT27, AL158163.2, AGT, GPATCH1, PVT1, CDC37, AC108865.1, LOC105372155, MED23, MIR3126,
ENSG00000230993, RNU6-1305P, LAP3, ENSG00000232857, LTO1P1, AC025430.1, WDR20, AL365295.1, ALPK3, MIR4312, TRIOBP, DNAJB6, AC007342.1, FAF2, PRKCA, SEMA4D, LRRC7-AS1, AC245187.2, AL365356.4, FICD, FAM81A, CYRIB, RPS29, NAA60, ENSG00000279093,
DNAH8, RN7SL726P, AC025287.2, LINC01893, ENSG00000227379, ENSG00000228196, OVOL2, DHRS2, PARK7, STK33, ENSG00000197943, AL360169.2, EPHB1, PARP2, ALDOA, NKAPP1, TBC1D3P5, ALG1L9P, ENSG00000151067, ZBED8L, ENSG00000187536, ENSG00000243792, MMP15, CASP3, LAMTOR1,
AC009988.1, UQCRQ, LRIG1, PHACTR3-AS1, AC016526.4, CAPN14, HIPK1, ENSG00000275239, AC009407.1, AP3D1, TRPC6P5, SYN2, ENSG00000235647, ENSG00000259389, MSC-AS1, EVC2, WASHC3, ENSG00000227713, TAT-AS1, SLC28A2, ENSG00000271335, RAP1B, RIMS1, RCBTB1, CST9L,
CYP4F8, ENSG00000228446, ZMYND8, MEAF6, ENSG00000249149, NFATC3, ZNRF2, KIAA1191P2, NEDD4, MIR4427, ENSG00000179141, PTPRG, ENSG00000220370, IRX3, ENSG00000213785, NSMAF, ZBTB38, LTBP3, FBLN2, AL592431.1, ENSG00000213959, GALNT8, TIGAR, P2RX5, C7orf78,
SLC25A52, PDGFA, ENSG00000228037, AC023813.1, ADGRD1, PSMB9, TRMO, MIR4777, ENSG00000250654, PRR14L, BOD1, OR7E46P, RHBDL2, IGHV1-67, SS18, LINC02864, FAM131C2P, KCTD5, ENSG00000226668, ENSG00000244065, LOC101927769, ZNF771, KLK1, ITGA9-AS1, SNX27,
ENSG00000279066, CLSPN-AS1, ENPP7P10, SLC6A4, LOC100287704, AL354979.1, DSTN, AC004771.4, SESTD1, RNU7-186P, ASB8, MIR4515, FLT3, TRBV6-6, IGFL4, SLC17A8, PADI4, TDRD7, CDH5, HNRNPH1, PCK2, PTPN1, SLC4A1AP, TBC1D8B, ASB18,
MARCHF8, LINC00624, RPS25, AC110285.5, SLC5A6, RBM19, FAM86C1P, SIGLEC15, UBE2G1, ENSG00000234761, SLC4A5, CLPSL1, AP000317.1, JAKMIP2, ENSG00000228065, MAPK1, ABI2, ENSG00000183022, FAM187A, BLTP2, PANK3, ENSG00000229161, RGS3, ENSG00000188801, ABCA5,
RPS3AP19, RNU7-43P, ZRANB2, RBSN, LINC02193, AC009542.1, UROC1, SET, AC099314.1, RPA2, AF129075.2, RN7SKP140, USP46-DT, ENSG00000235665, ENSG00000259144, ENSG00000237874, EIF1B, REC8, COLGALT1, SLC25A39P2, HAO2, VEPH1, TERF2, KRT24, GAL3ST1,
ENSG00000266820, CGB7, NSMCE2, LINC00869, ATP13A1, ENSG00000261774, MIR369, DGKI, TYK2, TPBG, Z93930.2, PFDN4P3, AC096996.2, ZNF528-AS1, METTL14, SSC4D, PRELID1P7, AC079414.1, TBCA, GIMAP6, XBP1, PPP1R42, ATXN7L2, ENSG00000236246, ENSG00000224311,
AC034229.3, ELP2, ENSG00000120709, ELOVL2-AS1, RPSAP16, RNA5SP71, ZP3, DMC1, AC087273.1, ENSG00000238259, DHRS9, ENSG00000250339, AC084346.1, ENSG00000236229, LINC02029, SVBP, ATP2C2, RNU6-257P, ENSG00000270562, NBN, LINC01352, ENSG00000253362, ENSG00000199883, TGFBR3, MYBL1,
ENSG00000260870, PHACTR1, AC079031.1, CRYZL1, TRIM16, PPP4R2P5, REEP1, GGA2, RNASEH2C, CERS3, DEFA8P, ENSG00000283000, ENSG00000240419, WNT2B, MOG, NAB1, LOC124900277, AP3M1, ENSG00000256987, ABCG1, ENSG00000230703, CYCTP, ENSG00000253963, AC018635.2, DLX2-DT,
AP001189.5, ENSG00000225695, DDX3X, MCU, IGF1R, USP11, ENSG00000276828, MIR4710, NMUR1, TCP10L, ENSG00000227376, SIPA1L1, UBE2B, LOC124906002, MIR4263, GRIA4, LIMCH1, ENSG00000264066, TMEM143, ST3GAL1, TENT4A, CDC42SE2, HOXA1, CHCHD6, ENSG00000226553,
KRT8P41, VPS54, MILIP, ENSG00000253785, LOC100422398, PRDX4, RECK, CYP2F1, LSM12, ARMC9, ENSG00000256861, ENSG00000224430, ENSG00000253520, DCDC2B, NBPF3, VWA7, ZNF346, AP002907.1, CARM1, RN7SL841P, TMED6, LHFPL5, RBPJ, ENSG00000259023, EPB41L1,
ENSG00000248751, ORC4, PPP1R15A, FYCO1, ZFHX4, ENSG00000233509, ZNF638, LST1, KRTAP5-8, ENSG00000263606, SHOX2, ZNF384, ARHGAP17, LINC01605, SLC25A16, TCEAL5, TXNDC12, PHEX-AS1, AL445307.1, ZNF587B, NDUFB9P1, ENSG00000230535, FHL1, RN7SKP207, ENSG00000256640,
ENSG00000258153, ENSG00000259755, ENSG00000225741, ENSG00000231584, POLR3C, DDX11, NMU, SNAP47, RFKP6, PRDM11, METTL25B, MT1HL1, ENSG00000268279, ENSG00000254949, ZSCAN30, ERBB2, ENSG00000224555, TRAF2, RNU1-64P, ENSG00000227882, ENSG00000258465, NPAS2, GPR137C, KCNJ10, NAXEP1,
ENSG00000283310, TMA16, ENSG00000261779, MARCKS, HAVCR2, CPS1, ZDHHC11, IGF2BP2-AS1, AC015849.2, SUOX, ANXA8L1, ENSG00000230140, RN7SKP9, KIAA1549L, UBXN10-AS1, AC105393.2, ENSG00000249779, AC022164.1, ENSG00000236505, ENSG00000270705, CBFB, LARP1, KRT18P24, NR2F1-AS1, FKBP11,
SLC27A3, ENSG00000216687, ENSG00000231245, ENSG00000258870, LINC02706, TRPC6P9, HMGB3P6, AC006065.3, RND3, JARID2, ANKRD55-AS1, ENSG00000279522, POLD2, RPL9, ALDH1A3-AS1, PXK, SEPTIN2, AAR2, NUP210L, ATPSCKMT, FGF8, LINC01665, MANEALP1, AC020558.1, TRBV11-2,
ZC3H10, ENSG00000261548, NXPH1, CYB561D1, ENSG00000253213, SLC16A12, ENSG00000226803, ENSG00000255568, LOC124906141, SYT17, BCKDK, RN7SL248P, RRAD, ENSG00000241640, COX7A2L, CCDC90B, ENSG00000213786, PSG2, EXOC7, ENSG00000235371, AL157392.4, AL512444.1, ENSG00000279718, ZMAT5, PIK3R3,
NRSN1, PDE11A, LUC7L2, ENSG00000249986, ENSG00000226028, ENSG00000226043, MIR378J, GNL3, AK3P4, RGP1, MYLK, NIP7, ENSG00000258582, ACSS2, ENSG00000279641, ENSG00000223653, CFAP276, GCHFR, ENSG00000230593, ENSG00000216412, MRS2P1, LOC100130748, FEN1, AC137579.1, IL4I1,
PMS2CL, ENSG00000112541, SH2B1, ENSG00000261472, AL356441.1, RXRB, AC005381.1, AC090630.1, EIF5AP2, LINC02212, TINF2, ENSG00000232368, LINC02395, MMS22L, HS1BP3, ENSG00000230997, ENSG00000253481, MGAT4B, H2AC8, LRRC51, ENSG00000259356, ENSG00000236636, PDF, UBOX5-AS1, XRCC6,
LINC01523, RNU4-30P, HGSNAT, ENSG00000203307, HOXA10, DNAL1, ENSG00000279744, IGLV2-23, RN7SL359P, BUD31, SVOP, PMF1-BGLAP, FCGR2A, PCNX2, ENSG00000230886, USP44, ATXN7L3P1, REC114, ENSG00000214347, LTA4H, LLPH-DT, ZNF84-DT, POLD3, TTPAL, LOC105371559,
MUTYH, RPL22P20, ENSG00000228502, RAD23B, ENSG00000267827, LOC102724323, KRCC1, ENSG00000268991, MAP3K10, CDK14, ENSG00000274637, NEK9, ENSG00000251583, ENSG00000217408, SNORA38B, NRROS, B4GALT7, GREB1, AL157400.5, PDP1, CCDC39-AS1, DVL2, ENSG00000236380, ACVR2B, ARPC5L,
MTRFR, UBE2L5, TMEM51-AS2, CHEK1, ENSG00000283445, CD101-AS1, ZSWIM5P1, ENSG00000267292, FDFT1, CES3, MIR25, PSMG4, MTRF1L, ENSG00000225603, LOC100422513, KDM5C, ENSG00000267150, AHCYL2, LINC01116, HS2ST1, ENSG00000279450, SFTPC, AL031710.2, RASSF8-AS1, SLC36A1

Factor: WT1 (WT1 transcription factor)
